sarcomaassociated
Homo sapiens, Harmonizome dataset GeneRIF Biological Term Annotations

Set type: biological term
Association: gene-biological term associations from literature-supported statements describing functions of genes
Measurement: association by literature curation

Genes (99):
- AKT1 (AKT serine/threonine kinase 1)
- ANG (angiogenin)
- ANGPT2 (angiopoietin 2)
- ATM (ATM serine/threonine kinase)
- BACH1 (BTB domain and CNC homolog 1)
- BCAR1 (BCAR1 scaffold protein, Cas family member)
- BRD2 (bromodomain containing 2)
- BRD4 (bromodomain containing 4)
- CAMLG (calcium modulating ligand)
- CBL (Cbl proto-oncogene)
- CD200R1 (CD200 receptor 1)
- CDK1 (cyclin dependent kinase 1)
- CDK2 (cyclin dependent kinase 2)
- CDK6 (cyclin dependent kinase 6)
- CDKN1B (cyclin dependent kinase inhibitor 1B)
- CDKN2A (cyclin dependent kinase inhibitor 2A)
- CEBPA (CCAAT enhancer binding protein alpha)
- CHUK (component of inhibitor of nuclear factor kappa B kinase complex)
- CIB1 (calcium and integrin binding 1)
- CIITA (class II major histocompatibility complex transactivator)
- CTCF (CCCTC-binding factor)
- CTNNB1 (catenin beta 1)
- CTSB (cathepsin B)
- CXCL8 (C-X-C motif chemokine ligand 8)
- DEK (DEK proto-oncogene)
- DHX9 (DExH-box helicase 9)
- DROSHA (drosha ribonuclease III)
- DUSP1 (dual specificity phosphatase 1)
- EFNA2 (ephrin A2)
- EGR1 (early growth response 1)
- EMD (emerin)
- EPAS1 (endothelial PAS domain protein 1)
- EPHA2 (EPH receptor A2)
- EZH2 (enhancer of zeste 2 polycomb repressive complex 2 subunit)
- H2AX (H2A.X variant histone)
- H4C16 (H4 histone 16)
- HFE (homeostatic iron regulator)
- HIF1A (hypoxia inducible factor 1 subunit alpha)
- HLA-B (major histocompatibility complex, class I, B)
- ICAM1 (intercellular adhesion molecule 1)
- ID1 (inhibitor of DNA binding 1)
- IFI16 (interferon gamma inducible protein 16)
- IFNA1 (interferon alpha 1)
- IFNGR1 (interferon gamma receptor 1)
- IGF2R (insulin like growth factor 2 receptor)
- IKBKE (inhibitor of nuclear factor kappa B kinase subunit epsilon)
- IKBKG (inhibitor of nuclear factor kappa B kinase regulatory subunit gamma)
- IL6ST (interleukin 6 cytokine family signal transducer)
- IRAK1 (interleukin 1 receptor associated kinase 1)
- KDM4A (lysine demethylase 4A)
- LYN (LYN proto-oncogene, Src family tyrosine kinase)
- MAP3K14 (mitogen-activated protein kinase kinase kinase 14)
- MAVS (mitochondrial antiviral signaling protein)
- MBD2 (methyl-CpG binding domain protein 2)
- MIR1258 (microRNA 1258)
- MIR155 (microRNA 155)
- MYC (MYC proto-oncogene, bHLH transcription factor)
- MYD88 (MYD88 innate immune signal transduction adaptor)
- NCR2 (natural cytotoxicity triggering receptor 2)
- NFKB1 (nuclear factor kappa B subunit 1)
- NME1 (NME/NM23 nucleoside diphosphate kinase 1)
- NUMA1 (nuclear mitotic apparatus protein 1)
- OSM (oncostatin M)
- PARP1 (poly(ADP-ribose) polymerase 1)
- PCBP1 (poly(rC) binding protein 1)
- PECAM1 (platelet and endothelial cell adhesion molecule 1)
- PIM1 (Pim-1 proto-oncogene, serine/threonine kinase)
- PLCG1 (phospholipase C gamma 1)
- POLR2A (RNA polymerase II subunit A)
- RAD21 (RAD21 cohesin complex component)
- RBPJ (recombination signal binding protein for immunoglobulin kappa J region)
- RELA (RELA proto-oncogene, NF-kB subunit)
- RELB (RELB proto-oncogene, NF-kB subunit)
- RIGI (RNA sensor RIG-I)
- RPS6KA1 (ribosomal protein S6 kinase A1)
- RPS6KA3 (ribosomal protein S6 kinase A3)
- SH2D1B (SH2 domain containing 1B)
- SIRT1 (sirtuin 1)
- SKP2 (S-phase kinase associated protein 2)
- SOCS3 (suppressor of cytokine signaling 3)
- STAT3 (signal transducer and activator of transcription 3)
- SUV39H1 (SUV39H1 histone lysine methyltransferase)
- TAB1 (TGF-beta activated kinase 1 (MAP3K7) binding protein 1)
- TGFB1 (transforming growth factor beta 1)
- TGFB2 (transforming growth factor beta 2)
- TICAM1 (TIR domain containing adaptor molecule 1)
- TIMELESS (timeless circadian regulator)
- TLK2 (tousled like kinase 2)
- TLR3 (toll like receptor 3)
- TLR9 (toll like receptor 9)
- TNFAIP3 (TNF alpha induced protein 3)
- TNFRSF12A (TNF receptor superfamily member 12A)
- TNFRSF6B (TNF receptor superfamily member 6b)
- TP53 (tumor protein p53)
- UNG (uracil DNA glycosylase)
- XCR1 (X-C motif chemokine receptor 1)
- XRCC5 (X-ray repair cross complementing 5)
- XRCC6 (X-ray repair cross complementing 6)
- YY1 (YY1 transcription factor)
